# Gm26397

Organism: Mus musculus
Source: miEAA, NPInter mature

microRNAs (2):
- mmu-miR-690
- mmu-miR-759
